Organism: Homo sapiens
Source: MSigDB 2026.2.Hs, GO biological process

Members (8):
UCK2, UPP1, UCKL1, UCK1, TK1, NME6, UPP2, CDA

Gene set: GOBP_PYRIMIDINE_NUCLEOTIDE_SALVAGE
pyrimidine nucleotide salvage
Exact source: GO:0032262
